# GOBP_REGULATORY_NCRNA_MEDIATED_GENE_SILENCING

Organism: Mus musculus
Source: MSigDB 2026.2.Mm, GO biological process

regulatory ncRNA-mediated gene silencing

Members (464):
2010103J01Rik, 4933404K08Rik, 6720427I07Rik, 8030442B05Rik, Adar, Ago1, Ago2, Ago3, Ago4, Ajuba, Arb2a, Bcdin3d, Bmp4, Clp1, Cnot1, Cnot6, Cnot7, Cnot8, Cul4a, Dcaf12, Ddx3x, Ddx4, Ddx5, Ddx6, Dgcr8,
Dhx9, Dicer1, Dnd1, Dnmt3a, Dnmt3b, Dnmt3l, Drosha, Eif4e2, Eif4enif1, Eif4g1, Eif6, Elavl1, Elob, Elobl, Eloc, Eri1, Eri2, Eri3, Exd1, Ezh2, Fbxo24, Fkbp6, Fmr1, Fxr1, Gm12505,
Gm13648, Gm14827, Gm20732, Gm29371, Gm35368, Gm52993, Gpat2, Gtsf1, Helz, Helz2, Henmt1, Hm629797, Hnf1a, Hnrnpa2b1, Hnrnpk, Hnrnpu, Hotair, Il6, Limd1, Lin28a, Lin28b, Lincmd1, Lncppara, Mael, Mdrl,
Mecp2, Mettl3, Mir100, Mir101a, Mir101b, Mir103-1, Mir103-2, Mir105, Mir106a, Mir106b, Mir107, Mir10a, Mir10b, Mir122, Mir1224, Mir1247, Mir1249, Mir124a-1, Mir124a-2, Mir124a-3, Mir1251, Mir125a, Mir125b-1, Mir125b-2, Mir127,
Mir129-1, Mir129-2, Mir1306, Mir130a, Mir132, Mir133a-1, Mir133a-2, Mir133b, Mir134, Mir135a-1, Mir135a-2, Mir135b, Mir136, Mir137, Mir138-1, Mir138-2, Mir140, Mir141, Mir142, Mir142b, Mir143, Mir144, Mir145a, Mir146, Mir146b,
Mir147, Mir148a, Mir148b, Mir149, Mir150, Mir151, Mir152, Mir154, Mir155, Mir15a, Mir16-1, Mir16-2, Mir17, Mir17hg, Mir18, Mir181a-1, Mir181a-1hg, Mir181a-2, Mir181b-1, Mir181b-2, Mir181c, Mir182, Mir183, Mir184, Mir185,
Mir186, Mir187, Mir188, Mir18b, Mir190a, Mir190b, Mir191, Mir1912, Mir192, Mir193a, Mir193b, Mir194-1, Mir194-2, Mir195a, Mir196a-1, Mir196a-2, Mir196b, Mir199a-1, Mir199a-2, Mir199b, Mir19a, Mir19b-1, Mir19b-2, Mir1a-1, Mir1a-2,
Mir1b, Mir200a, Mir200b, Mir200c, Mir203, Mir205, Mir206, Mir207, Mir208a, Mir208b, Mir20a, Mir20b, Mir210, Mir212, Mir214, Mir215, Mir216a, Mir216b, Mir217, Mir218-1, Mir218-2, Mir219a-1, Mir219a-2, Mir21a, Mir21b,
Mir21c, Mir221, Mir223, Mir224, Mir23a, Mir23b, Mir24-1, Mir24-2, Mir25, Mir26a-1, Mir26a-2, Mir26b, Mir28a, Mir290a, Mir291a, Mir291b, Mir292, Mir294, Mir295, Mir296, Mir298, Mir299a, Mir29a, Mir29b-1, Mir29b-2,
Mir29c, Mir300, Mir301, Mir302a, Mir302b, Mir302c, Mir302d, Mir30a, Mir30b, Mir30c-1, Mir30c-2, Mir30d, Mir30e, Mir31, Mir3107, Mir32, Mir320, Mir322, Mir323, Mir324, Mir326, Mir327, Mir328, Mir33, Mir330,
Mir331, Mir335, Mir337, Mir338, Mir339, Mir340, Mir342, Mir344, Mir344-2, Mir344b, Mir344c, Mir344d-1, Mir344d-2, Mir344d-3, Mir344e, Mir344f, Mir344g, Mir344i, Mir345, Mir346, Mir34a, Mir34b, Mir34c, Mir350, Mir351,
Mir361, Mir363, Mir367, Mir369, Mir370, Mir374b, Mir374c, Mir375, Mir377, Mir378a, Mir381, Mir382, Mir383, Mir384, Mir3960, Mir409, Mir410, Mir412, Mir423, Mir425, Mir429, Mir431, Mir433, Mir434, Mir448,
Mir449a, Mir449b, Mir449c, Mir450-1, Mir450-2, Mir450b, Mir451a, Mir451b, Mir452, Mir455, Mir463, Mir471, Mir484, Mir486, Mir487b, Mir488, Mir489, Mir490, Mir491, Mir494, Mir495, Mir496a, Mir497, Mir497b, Mir499,
Mir500, Mir501, Mir503, Mir504, Mir505, Mir511, Mir539, Mir540, Mir541, Mir542, Mir544, Mir551b, Mir574, Mir582, Mir592, Mir599, Mir615, Mir652, Mir653, Mir654, Mir665, Mir668, Mir671, Mir672, Mir673,
Mir674, Mir675, Mir676, Mir684-1, Mir684-2, Mir692-1, Mir7-1, Mir7-2, Mir708, Mir711, Mir744, Mir7578, Mir760, Mir761, Mir764, Mir767, Mir770, Mir7b, Mir802, Mir872, Mir873a, Mir874, Mir875, Mir876, Mir877,
Mir879, Mir883a, Mir883b, Mir9-1, Mir9-2, Mir9-3, Mir92-1, Mir92-2, Mir93, Mir96, Mir98, Mir99a, Mir99b, Mir9b-1, Mirlet7a-1, Mirlet7a-2, Mirlet7b, Mirlet7c-1, Mirlet7c-2, Mirlet7d, Mirlet7e, Mirlet7f-1, Mirlet7f-2, Mirlet7g, Mirlet7i,
Mov10, Mov10l1, Ncbp1, Ncbp2, Ncbp3, Nrde2, Nup155, Pabpc1, Parn, Piwil1, Piwil2, Piwil4, Pld6, Pnldc1, Prkra, Pum1, Pum2, Pus10, Rbm3, Rbm4, Rbx1, Ripk1, Snd1, Snip1, Spen,
Spin1, Spocd1, Spout1, Srrt, Srsf3, Stat3, Tarbp2, Tdrd1, Tdrd12, Tdrd3, Tdrd5, Tdrd6, Tdrd7, Tdrd9, Tdrkh, Tent2, Tert, Tex15, Tgfb1, Tial1, Tnrc6a, Tnrc6b, Tnrc6c, Trim71, Trp53,
Trub1, Tsn, Tsnax, Tut4, Tut7, Wtip, Xpo5, Zc3h10, Zc3h7a, Zc3h7b, Zfp36, Zmpste24, Znfx1, Zswim8

Exact source: GO:0031047
